Organism: Homo sapiens
Source: MSigDB 2026.2.Hs, GO biological process

Members (159):
ACKR5, ACP3, ADA, ADCYAP1, ADM, ADORA1, ADRB2, AGRP, APELA, APLN, APLNR, APLP1, APP, ARR3, ARRB1, ARRB2, ASIP, ATP2B4, BECN2, BICD1, C3, CALCA, CAMK2A, CAMKMT, CAV2,
CCL5, CHGA, CRTC3, CRY1, CXCL8, DRD2, DRD3, DTNBP1, DYNLT1, EDN1, F2, FRMPD1, GAS2L2, GIPR, GIT1, GIT2, GNAI1, GNAI2, GNAT1, GNG4, GNG7, GPER1, GPR158, GPRASP1, GRK1,
GRK2, GRK3, GRK4, GRK5, GRK6, GRK7, GRM5, GRP, GSK3A, GTF2H2, GUCY2D, GUCY2F, HIF1A, INPP5A, INSL5, ITGB3, KCTD12, KCTD16, KCTD8, KLK14, KLK5, KLK6, LRRK2, MGLL, MGRN1,
MIR1-1, MIR101-1, MIR133A1, MIR20A, MIR30E, MRAP, MRAP2, NECAB2, NMT1, NMT2, NOS1, NRXN1, PADI2, PALM, PDC, PDCL, PDE2A, PDE3A, PDE3B, PDE4B, PDE4D, PDE6G, PDE6H, PHB1, PKD2,
PLCB1, PLEK, POMC, PPP1R9B, PPP3CA, PRKCA, PRKCB, PRKD1, PRMT5, RACK1, RAMP1, RAMP2, RAMP3, RGS1, RGS10, RGS11, RGS12, RGS13, RGS14, RGS16, RGS17, RGS18, RGS19, RGS2, RGS20,
RGS21, RGS3, RGS4, RGS5, RGS6, RGS7, RGS8, RGS9, RIC8B, RLN3, RNF113A, ROBO1, ROCK1, ROCK2, RPGRIP1L, SAG, SERPINE1, SH2B3, SLC24A4, SLC39A14, SLIT2, SLIT3, SNCA, SYP, TREM2,
TULP3, UBQLN2, ULK4, USP20, USP33, VPS35, YWHAB, ZDHHC3, ZDHHC7

Gene list: GOBP_REGULATION_OF_G_PROTEIN_COUPLED_RECEPTOR_SIGNALING_PATHWAY
regulation of G protein-coupled receptor signaling pathway
Exact source: GO:0008277
